MIR100HG (mir-100-let-7a-2-mir-125b-1 cluster host gene)
Homo sapiens, LncTarD

Positively regulated targets (8):
- BCL2 (BCL2 apoptosis regulator): Neuroblastoma, cell proliferation(-); PMID 26480000
- CDK6 (cyclin dependent kinase 6): Medulloblastoma, ceRNA(miR-19a-3p;miR-19b-3p;miR-106a-5p), cell proliferation(+);cell migration(+);cell invasion(+); PMID 28415684
- KDM6A (lysine demethylase 6A): Medulloblastoma, ceRNA(miR-19a-3p;miR-19b-3p;miR-106a-5p), cell proliferation(+);cell migration(+);cell invasion(+); PMID 28415684
- miR-125b: Colorectal cancer, host, chemoresistance(+);WNT/beta-catenin signaling pathway(-); PMID 29035371
- MIR100 (microRNA 100): Colorectal cancer, host, chemoresistance(+);WNT/beta-catenin signaling pathway(-); PMID 29035371
- MIR125B1 (microRNA 125b-1): Neuroblastoma, host, cell proliferation(-); PMID 26480000
- MYCN (MYCN proto-oncogene, bHLH transcription factor): Medulloblastoma, ceRNA(miR-19a-3p;miR-19b-3p;miR-106a-5p), cell proliferation(+);cell migration(+);cell invasion(+); PMID 28415684
- SNCAIP (synuclein alpha interacting protein): Medulloblastoma, ceRNA(miR-19a-3p;miR-19b-3p;miR-106a-5p), cell proliferation(+);cell migration(+);cell invasion(+); PMID 28415684

Negatively regulated targets (3):
- LATS1 (large tumor suppressor kinase 1): Osteosarcoma, histone modification, Hippo signaling pathway(-);cancer progression(+); PMID 30551532
- LATS2 (large tumor suppressor kinase 2): Osteosarcoma, histone modification, Hippo signaling pathway(-);cancer progression(+); PMID 30551532
- miR-204-5p: Laryngeal squamous cell carcinoma, cell proliferation(+);cell invasion(+);cell migration(+); PMID 31114240

Targets, other relation (1):
- EZH2 (enhancer of zeste 2 polycomb repressive complex 2 subunit): Osteosarcoma, interact with protein, Hippo signaling pathway(-);cancer progression(+); PMID 30551532
